Curated Gene Ontology annotations of one organism
Evidence codes: ISS sequence or structural similarity

extracellular region (cellular component, GO:0005576)
- P07720 (Genome polyprotein): located in, ISS

host cell cytoplasm (cellular component, GO:0030430)
- P07720: located in, ISS

host cell endoplasmic reticulum membrane (cellular component, GO:0044167)
- P07720: located in, ISS

host cell nucleus (cellular component, GO:0042025)
- P07720: located in, ISS

virion membrane (cellular component, GO:0055036)
- P07720: located in, ISS

ATP hydrolysis activity (molecular function, GO:0016887)
- P07720: enables, ISS

ribonucleoside triphosphate phosphatase activity (molecular function, GO:0017111)
- P07720: enables, ISS

Organism: Tick-borne encephalitis virus (STRAIN SOFJIN)
